# nuclear type mitochondrial complex I deficiency 24

Organism: Rattus norvegicus
Source: Alliance of Genome Resources disease annotations
Evidence codes: IEA electronic annotation

A nuclear type mitochondrial complex I deficiency that has material basis in homozygous or compound heterozygous mutation in the NDUFB9 gene on chromosome 8q24.13.

Associated genes (1):
- Ndufb9 (NADH:ubiquinone oxidoreductase subunit B9): implicated via orthology, IEA based on NDUFB9 (Hsa)

Identifier: DOID:0112079
Synonyms: MC1DN24; NDUFB9-RELATED CONDITION
Parent terms: is a autosomal recessive disease; is a nuclear type mitochondrial complex I deficiency
